GO term: regulation of intraciliary retrograde transport
Species: Macaca mulatta
Database: Gene Ontology annotations
Description: Any process that modulates the frequency, rate or extent of intraciliary retrograde transport.
Identifier: GO:1905799
Synonyms: regulation of intraflagellar retrograde transport
Parent terms: is a regulation of intracellular transport; is a regulation of microtubule-based movement
Regulates: regulates intraciliary retrograde transport
Child terms with annotated genes: positive regulation of intraciliary retrograde transport (1)
Aspect: biological process
Evidence codes: IEA electronic annotation

Genes annotated directly (2):
- DYNLT2B (dynein light chain Tctex-type 2B): involved in, IEA
- TTC21B (tetratricopeptide repeat domain 21B): involved in, IEA

Further genes annotated to more specific terms (1):
- GRK2 (G protein-coupled receptor kinase 2)
